GO term: cytosolic proteasome complex
Species: Gallus gallus
Database: Gene Ontology annotations
Description: A proteasome complex found in the cytosol of a cell.
Identifier: GO:0031597
Parent terms: is a proteasome complex; part of cytosol
Aspect: cellular component
Evidence codes: IEA electronic annotation

Genes annotated directly (1):
- UBQLN4 (ubiquilin 4): colocalizes with, IEA
